# RIFL(WBbt:0003936)

Organism: Caenorhabditis elegans
Source: WormEnrichr library Anatomic Associations WormBase 2018
Set type: genes associated with an anatomical structure

Genes (16):
cho-1, dop-5, magi-1, pbo-5, pdfr-1, plc-1, rig-6, riok-1, sra-11, syg-1, top-1, unc-17, unc-47, unc-6, unc-7, unc-9
